Organism: Homo sapiens
Source: Harmonizome dataset GO Molecular Function Annotations 2025
Set type: molecular function
Association: gene-molecular function associations from curated gene annotations
Measurement: association by literature curation

Genes (30):
MED20, MED21, POLR3A, POLR2K, POLR1H, POLR2E, POLR1D, POLR1B, POLR3C, TERT, POLR2F, PRIM1, POLR3F, POLR1A, POLR2B, POLR2J3, POLR3B, POLR2C, POLR2L, POLR2A, POLR2J2, POLR3G, CRCP, POLRMT, POLR2H,
POLR2J, PRIMPOL, POLR2I, POLR3H, TRNT1

Gene set: 5'-3' RNA polymerase activity
Link: http://amigo.geneontology.org/amigo/term/GO:0034062
